[protein]-asparagine 3-dioxygenase activity
Homo sapiens, Gene Ontology annotations

Catalysis of the reaction: peptidyl L-asparagine + 2-oxoglutarate + O2 = peptidyl 3-hydroxy-L-asparagine + succinate + CO2.

Identifier: GO:0036140
Synonyms: peptidyl-asparagine 3-dioxygenase activity
Parent terms: is a 2-oxoglutarate-dependent dioxygenase activity; is a catalytic activity, acting on a protein
Aspect: molecular function
Evidence codes: IBA biological aspect of ancestor; IDA direct assay; IEA electronic annotation; IMP mutant phenotype

Genes annotated directly (1):
- HIF1AN (hypoxia inducible factor 1 subunit alpha inhibitor): enables, IDA (has input HIF1A) PMID:12080085; IDA PMID:12215170; IDA PMID:14734545; IMP (has input PPP1R12A) PMID:19245366; 3 more
